Relations of Homo sapiens LYPD6 in curated interaction databases, through Pathway Commons

LYPD6 interacts with ATP1A3 (BioGRID) [PMID 26186194]; CELSR1 (BioGRID) [PMID 26186194]; CELSR2 (IntAct/BioGRID) [PMID 26186194, 28514442, 33961781]; CHRNA3 (IntAct) [PMID 27344019]; CHRNA4 (IntAct) [PMID 27344019]; CHRNA5 (IntAct) [PMID 27344019]; CHRNA6 (IntAct) [PMID 27344019]; CHRNA7 (IntAct) [PMID 27344019]; CHRNB2 (IntAct) [PMID 27344019]; CHRNB4 (IntAct) [PMID 27344019]; CKAP4 (IntAct/BioGRID) [PMID 26186194, 28514442]; DNM1 (IntAct/BioGRID) [PMID 26186194, 28514442, 33961781]; DNM2 (IntAct/BioGRID) [PMID 26186194, 28514442, 33961781]; DNM3 (IntAct/BioGRID) [PMID 26186194, 28514442, 33961781]; ELOVL4 (BioGRID) [PMID 26186194, 33961781]; FZD2 (IntAct/BioGRID) [PMID 26186194, 28514442, 33961781]; LCLAT1 (BioGRID) [PMID 26186194]; LMBR1 (IntAct/BioGRID) [PMID 26186194, 28514442]; LMF1 (BioGRID) [PMID 26186194]; LPGAT1 (IntAct/BioGRID) [PMID 26186194, 28514442, 33961781]; METTL9 (IntAct/BioGRID) [PMID 26186194, 28514442, 33961781]; MINPP1 (IntAct/BioGRID) [PMID 26186194, 28514442, 33961781]; PLXNB2 (IntAct/BioGRID) [PMID 26186194, 28514442, 33961781]; PTPN1 (BioGRID) [PMID 26186194]; S1PR5 (BioGRID) [PMID 26186194].
LYPD6 interacts with SIDT2 (IntAct/BioGRID) [PMID 26186194, 28514442, 33961781]; SLC12A4 (IntAct/BioGRID) [PMID 26186194, 28514442, 33961781]; SLC30A7 (BioGRID) [PMID 26186194]; SLC39A6 (BioGRID) [PMID 26186194]; SLC47A1 (IntAct/BioGRID) [PMID 26186194, 28514442, 33961781]; SOAT1 (IntAct/BioGRID) [PMID 26186194, 28514442, 33961781]; SS18L2 (IntAct/BioGRID) [PMID 32296183]; TCTN2 (BioGRID) [PMID 26186194]; TMEM214 (IntAct/BioGRID) [PMID 26186194, 28514442, 33961781]; TMEM245 (IntAct/BioGRID) [PMID 26186194, 28514442, 33961781]; TMEM68 (IntAct/BioGRID) [PMID 26186194, 28514442, 33961781]; TMX1 (IntAct/BioGRID) [PMID 26186194, 28514442, 33961781]; TUBGCP3 (BioGRID) [PMID 26186194, 33961781].